GO term: mitotic checkpoint complex
Species: Xenopus tropicalis
Database: Gene Ontology annotations
Description: A multiprotein complex that functions as a mitotic checkpoint inhibitor of the anaphase-promoting complex/cyclosome (APC/C). In budding yeast this complex consists of Mad2p, Mad3p, Bub3p and Cdc20p, and in mammalian cells it consists of MAD2, BUBR1, BUB3, and CDC20.
Identifier: GO:0033597
Synonyms: MCC
Parent terms: is a nuclear protein-containing complex
Aspect: cellular component
Evidence codes: IBA biological aspect of ancestor

Genes annotated directly (1):
- bub3 (BUB3 mitotic checkpoint protein): part of, IBA
